Gene list: Adenocarcinoma
Species: Homo sapiens
Database: Enrichr library Jensen DISEASES
Set type: genes associated with a disease
Resource: http://diseases.jensenlab.org/

Genes (9):
APOM, ARID1A, BPTF, BTNL2, CHRNA3, CLPTM1L, TP53, TP63, TRIM27
